# PMC4640532-pone.0142570.s003.xlsx-up DEGs In S5 Vs NC5-Unnamed 3

Organism: Homo sapiens
Source: Enrichr library Rummagene signatures
Set type: gene sets mined from supplementary tables of open-access papers
Resource: https://rummagene.com/

Labelled up (72):
ABCB9, AKT1, AKT3, ALCAM, ASAH1, BMPR1A, BMPR2, CASP3, CD164, CD2, CD28, CD4, CDH1, CDH5, CFLAR, CHP1, CLDN1, CLDN10, CLDN18, CLDN3, CLDN5, CSF3R, CTSB, CTSD, CTSL,
CTSV, CX3CL1, EGFR, ENDOD1, FAS, FLT1, FLT4, GHR, GNPTAB, ICOS, IFNAR1, IFNAR2, IL13RA1, IL18, IL18R1, IL1R1, IL22RA1, IL7R, ITGA6, JAM2, KDR, KIT, LAMP1, LAPTM4A, LAPTM4B,
LGMN, LIFR, LIPA, MFSD8, MPZL1, NPC1, NPC2, OCLN, OSMR, PIK3R1, PLA2G15, PRLR, SCARB2, SDC4, SELE, TNFRSF11A, TNFRSF11B, TNFRSF1A, TNFRSF1B, TPP1, TRAF2, VCAM1

Study: PMC4640532
